Disease: Amino Acid Metabolism, Inborn Errors
Species: Homo sapiens
Database: DisGeNET, all sources
UMLS: C0002514
Class: Disease or Syndrome

Score 0.3 or more (13):
- AHCY (adenosylhomocysteinase)
- ARG1 (arginase 1)
- GAMT (guanidinoacetate N-methyltransferase)
- GCLC (glutamate-cysteine ligase catalytic subunit)
- MAT1A (methionine adenosyltransferase 1A)
- ALDH6A1 (aldehyde dehydrogenase 6 family member A1)
- PRODH (proline dehydrogenase 1)
- PSPH (phosphoserine phosphatase)
- XPC (XPC complex subunit, DNA damage recognition and repair factor)
- SLC7A7 (solute carrier family 7 member 7)
- SECISBP2 (SECIS binding protein 2)
- EIF2AK4 (eukaryotic translation initiation factor 2 alpha kinase 4)
- D2HGDH (D-2-hydroxyglutarate dehydrogenase)

Score 0.1 to 0.3 (1):
DHTKD1

Score below 0.1, mostly text-mined (6):
PAH ARID4B GLUL OAT SLC6A19 LINC01672
